Gene list: positive regulation of mitotic cell cycle phase transition (GO:1901992)
Species: Caenorhabditis elegans
Database: WormEnrichr library GO Biological Process 2018
Set type: genes annotated to a Gene Ontology biological process

Genes (17):
- apc-11 (Anaphase-promoting complex subunit 11)
- C06A8.6 (U2A'/phosphoprotein 32 family A C-terminal domain-containing protein)
- cdc-25.1 (M-phase inducer phosphatase cdc-25.1)
- cdc-25.2 (M-phase inducer phosphatase;M-phase inducer phosphatase cdc-25.2)
- cdc-25.3 (M-phase inducer phosphatase cdc-25.3)
- cdc-25.4 (M-phase inducer phosphatase)
- cdk-4 (Cyclin-dependent kinase 4 homolog)
- cyb-3 (G2/mitotic-specific cyclin-B3)
- cyd-1 (G1/S-specific cyclin-D)
- egl-44 (TEA domain-containing protein;Transcription enhancer factor-like protein egl-44)
- egl-46 (Transcription factor egl-46)
- emb-30 (Abnormal embryogenesis protein 30)
- evl-18 (Cell division control protein 45 homolog)
- gfi-3 (Protein gfi-3)
- nish-1 (PX domain-containing protein)
- sds-22 (Protein phosphatase 1 regulatory subunit SDS22 homolog)
- such-1 (Suppressor of spindle checkpoint defect 1)
